GO term: uridine nucleosidase activity
Species: Schizosaccharomyces pombe
Database: Gene Ontology annotations
Description: Catalysis of the reaction: H2O + uridine = ribofuranose + uracil.
Identifier: GO:0045437
Synonyms: uridine hydrolase activity
Parent terms: is a ribosylpyrimidine nucleosidase activity
Aspect: molecular function
Evidence codes: IBA biological aspect of ancestor; IEA electronic annotation; ISO sequence orthology

Genes annotated directly (3):
- SPOM_SPBC800.11 (inosine-uridine-preferring nucleoside hydrolase): enables, IBA
- urh1 (uridine ribohydrolase): enables, ISO; IBA
- urh2 (uridine ribohydrolase): enables, ISO; IBA; IEA
